Set: Fibroblast growth factor 1
Species: Homo sapiens
Database: Enrichr library BioPlanet 2019
Set type: genes taking part in a curated pathway
Resource: https://tripod.nih.gov/bioplanet/

Genes (26):
PDGFA, CDKN1A, TNPO1, S1PR3, F3, PLAU, SERPINE1, SLC2A4, IGF1R, PPARG, MMP14, IGF1, TCF4, BAMBI, IGF2, CEBPB, IGFBP1, MT-CO2, SERPINB2, CCND1, PLAUR, VEGFA, PLAT, CEBPA, ODC1,
EDNRA
